Gene set: ovary cancer cell
Species: Homo sapiens
Database: Harmonizome dataset TISSUES Text-mining Tissue Protein Expression Evidence Scores
Description: A malignant tumor cell of the ovary. (BRENDA Tissue and Enzyme Source Ontology, BTO_0001023)
Set type: tissue
Association: protein-tissue associations from automated text-mining of biomedical literature
Measurement: association by text-mining

Genes (1464):
AKT1, TP53, ERBB2, CASP3, MMP2, XIAP, BCL2L1, BIRC5, BAX, DIRAS3, CDH1, EGFR, BRCA1, MMP9, TNFSF10, NOM1, PLAU, CCND1, AKT2, ANXA5, ERCC1, VEGFA, MUC16, GNRH2, CASP8,
ESR1, PARP1, TWNK, STAT3, HIF1A, DIABLO, WFDC2, CD44, MTOR, ABCB1, CLDN4, SKIL, FN1, LPAR2, FOLR1, PTEN, CLDN3, ONECUT3, CDKN1A, CASP9, HDAC9, JUN, EIF3A, THEMIS2, SEBOX,
PAGR1, FOLR2, NACC1, SRC, CDK4, TERT, CXCL8, ACVR1C, RHBDF2, MUC1, CCNB1, SPIN1, TIMP2, CXCL12, MSLN, F2, CDH2, IGHV3-30, CHEK1, GNRH1, TGFB1, RBM17, EZH2, CDK2, FASLG,
DYRK1B, AKT3, OGFR, ILK, KLK4, MMP14, TNF, PIK3CA, EPHA2, ZNF77, SKP2, PDCD4, QRICH2, ESR2, L1CAM, RPS6KB1, PCCA, WWOX, MTA1, HRAS, ALCAM, CDKN2A, BCL2, BIRC2, IGF1R,
ZEB1, MCRIP2, ERBB3, PRR15L, PLG, BECN1, PTGS2, E2F5, CDC25A, DPH1, MBTPS1, FILIP1L, H2AX, JAK2, MMP7, MDM2, TNFRSF10B, WNT5A, SLC31A1, EDNRA, MAPK3, ABCC3, SNX7, AMHR2, IL24,
E2F3, USP36, IL6, GPER1, NEK11, PGBD5, PCNA, SPA17, EDN1, BRCA2, PGRMC1, ABCC1, PRKDC, STIP1, EPCAM, MRTO4, FARP1, BCL2L11, ALDH1A1, FBLN1, GADD45A, ATP7A, EEF1A2, CDC25C, MIR22,
CAV1, H3-3B, H3-3A, CDKN1B, CDK1, MET, RGS10, GALNT14, CUL9, RHOB, PGR, AMBP, PROM1, BUB1B, TOP1, FOS, NOTCH3, ETS1, BIRC3, H3-7, SAT1, DNTT, GPR45, TIMP1, IL2,
SMARCA5, E2F4, CDK6, PXN, CD24, MRPL38, OCIAD1, PTPA, HBEGF, TCEA3, NFYA, DNMT3B, PLAAT3, IP6K2, SMAD2, ATM, DNMT1, FSHR, PPP4R3A, GSTCD, KLK6, HDAC1, VPS37A, FANCD2, ZNF217,
RAB25, BSG, BARD1, RPSA, FASN, ID3, ATOX1, GSK3B, CFLAR, RBBP8, IGF1, UGCG, CACNB4, GRN, TYMS, HSP90AA1, ABHD4, ZMYND10, RAC3, TWIST1, GSTP1, ATG12, RAC1, CTSB, GLI1,
TRIP6, MAP3K21, TMPRSS3, FGF2, FOXM1, SLC35B3, GNRHR, CNTNAP3, RAD51, NOTCH4, MIR214, LHCGR, DNAJC15, BRMS1, PTRH2, GDF15, ID1, BRMS1L, DENND2D, NDC80, IGKV3-20, AHRR, ITGA2, HEG1, SMAD4,
HSPA4, PIP5KL1, SPARC, LDOC1, MYD88, TBX1, SLPI, FANCF, ABCG2, ADAM10, APAF1, ADAM17, CLDN7, MTA3, TCEAL7, CARD17P, TGFBI, SF1, CXCR4, SRSF1, HMGA2, PIP5K1A, CUZD1, GSTA3, KLK10,
PNKD, GSTA4, GSTA2, SNAI1, ENPP2, GSTA1, PGRMC2, IGFBP2, CDC42BPA, MADD, EIF2AK3, MAPK14, PIK3C3, ERBB4, RBL2, GBGT1, COL18A1, CTCFL, DACH1, PTGS1, DNMT3A, THBS1, MIRLET7D, PLAUR, ANXA11,
MTMR11, ABCA2, IFNA1, MAP4, FGF13, PIP5K1B, RBMS1, MEG3, BAG3, NFKBIA, PIP5K1C, TMPRSS4, MICA, DNAJB11, TGM2, KRAS, SLC31A2, ERCC3, IL1B, OSGIN2, IL1A, HOXA10, CHKA, CLIC4, CDC42BPB,
RHAG, MAP3K11, ABCA9, SMAD3, FOXQ1, MSH2, ETV4, CSE1L, CRABP1, GRB7, NOTCH1, LGALS1, HOXD9, AIFM1, MAP1LC3B, MUC13, PRSS8, CCL18, MC1R, PLA2G3, PTAFR, FOXO3, MIR21, GGNBP2, MRPL1,
B4GALNT3, PLSCR1, LRP2, ARHGAP19, MAPK8, HDAC6, TOP1MT, HOOK2, SMNDC1, IPO4, UQCRH, MNAT1, CHAC1, KLRK1, NINL, LRPAP1, G0S2, NRAS, HSPA9, ESRRA, GEMIN6, SERPINB11, SERPINB5, PPP2CA, REL,
FKBP10, SMARCD1, GPR68, MUC4, STC2, HNF1B, ZNF23, MLH1, SQSTM1, CANT1, CXCL1, MYC, MIR210, ECT2, VCAN, RNASET2, YBX1, CSF2, ZHX2, AR, PAQR5, MMP1, HOXA9, CTNNB1, XRCC5,
GTF2H1, PTK6, UNC45A, SLC16A3, ZNF74, ASRGL1, TYMP, HPN, ABCA7, REV1, MLXIP, MIR346, HMGB1, TSG101, OGA, BST1, SLC7A5, ADM, XCL2, BMI1, TGFBR2, GNAI1, ROCK1, ABCA6, LSM14A,
SBK1, ST6GAL1, ULBP2, CD46, PELP1, LTB4R2, PIK3R4, S100P, PRDX5, CSF1, CD40, GAPDH, EGR1, WWTR1, CCNG2, ADAM19, MIR183, MSH6, ANKRD17, DDB2, GNPTG, TEAD2, GLB1, COL11A1, CCN1,
EZR, CDK12, ACVR2A, ETV5, NMNAT3, DESI2, CXCR2, TLN1, ASNS, GBP1, THOC1, CABLES1, ANXA3, DCAF1, HORMAD1, MIR187, ATAD3A, NELFB, UPRT, PI15, NUDT9, TRPC6, H2AC14, H2AC7, H2AC12,
HLA-C, H2AJ, GLI2, ABCC5, ATG5, MACROH2A2, CDC42, FADD, LAMP1, H2AC17, H2AB1, H2AB2, H2AZ2, H2AC11, FGF17, TGFBR1, HLA-B, DCK, HOXA4, HLA-A, SOX2, GMFG, HBA1, RELA, KRT7,
HDAC4, H2AC8, H2AC4, FOXO1, ATP7B, PPP1CA, MIR31, OTOA, AKAP12, XCL1, ABCC2, PAQR8, ATG14, ARID3B, PAK1, HBA2, MCL1, FGF1, GADD45GIP1, ABCA5, NRIP1, NRP1, CTBP2, TICAM2, TUSC3,
MACROH2A1, ELAVL1, BIK, FUT2, CAMK2N2, JAG1, CLU, PRB2, SULF1, STAT1, NANOG, DHDH, CCL25, ACOD1, IGF2, RNF123, CD4, NDRG1, PSMC6, PPARG, FLT1, NFE2L2, MIRLET7E, ZNF675, TSPAN12,
HRK, MAGEA3, VASH2, PTPN1, CSK, CD226, OPCML, S100A14, GRB2, DACT3, KDR, CLDN1, HSP90B1, IKBKB, ROCK1P1, EPOR, ADRM1, KLK5, MAP2K4, ERCC2, MACROD1, FDCSP, SLC16A4, WDR77, CD86,
DYRK1A, ARID1A, TXNL1, AMH, CCNE2, AMER1, UCA1, TSC22D3, RGS5, RAC2, RSF1, KLK1, XRCC6, TIMM23, MANEAL, RASSF1, SH3KBP1, MXD1, APC2, MFGE8, STMN3, MAPT, HOXC5, PEG3, PALLD,
ITGB1, SRSF9, PLPP1, NEU2, PDCD6IP, RGS17, CD9, BCL10, RIPK1, POU6F1, CITED2, MAP2, SLC2A1, MMP19, BMP4, AGR2, ULBP1, MKNK2, MED19, TSPO, ABCA8, GRP, MIR130B, PTPN12, PDCL3,
ALX1, FOXB1, TNS1, HMGA1, IGLV2-23, OR2AG1, ST14, CHRDL2, C3orf38, ZNF654, NTM, FBN3, HAS3, RCC1, ANXA4, LOX, GAL3ST3, PHB2, HELZ, DIXDC1, CGGBP1, B3GNT7, NLRP4, VGLL3, PAPPA,
LTBP3, LTBP2, EHD2, SLC16A14, CADM2, CSAG3, CSAG2, ARHGAP32, NBPF10, DPP8, STC1, PRB3, ALB, ROBO1, PDZD4, AURKA, GRAMD1B, CBARP, MAP3K20, DDIT3, PIWIL3, CTDSP2, PCDHB10, PYGO2, HAS2,
EFNA1, ERCC5, ERICH1, PCDHB3, PRICKLE4, PLAAT1, SERPINA4, SIK3, ICAM3, STX8, SEMA4D, DAB2, SLC46A1, EPO, GLIPR1, NME1-NME2, IP6K3, PIM3, CHST1, ANPEP, GAGE1, LCK, TUBB2A, PRDX3, SPINT1,
ROBO2, BTN3A3, ENY2, LGALS7, KIF11, PTPN13, GART, ARHGAP18, GUSB, CAND1, PADI4, MIR192, BID, STARD13, TNFRSF21, KLF6, SLC25A20, IGFBP7, PLAT, PDGFD, PPM1A, RB1, EHD1, UPP1, PTPN21,
GAGE12G, BTN3A2, KMT2B, ABCB8, DLX6, DOCK1, COL16A1, MIR145, GRPR, PEA15, SSTR2, ARMCX2, XPO1, GAGE12I, PIM2, CENPW, SMAD6, IMPDH2, PCDHA1, CYP2R1, RARB, KLK14, PAXIP1, ABCB10, TMSB15A,
ESRRG, GBE1, MAPK4, PCM1, GREM1, NPTXR, DSTN, CD59, EPHB4, E2F1, CFL1, PSME1, DKK1, BCAN, INPP5J, PRH2, SEMA3B, NID1, DPY30, ADAM7, CXADR, PPCDC, TLK2, VASH1, TUBB,
HTRA1, NAMPT, BCL9, ELF3, IL32, PRH1, FST, HIPK2, CHMP1A, NGLY1, GGTLC2, ABCC6, CYP24A1, ABCD4, RBBP5, NME2, TWIST2, MIR222, CHMP2B, POLDIP3, KIF1C, IFIT2, MX1, DLX5, MIR221,
RCVRN, SHPK, ERV3-1, CMC2, RBM3, ENTPD3, KLF12, GTF2F1, NTSR1, SERPINE1, TNFSF8, CLN3, KRT18, RAB5C, JAK1, SRPK1, CD247, SLC2A14, CCT3, DKK4, ASPN, RUNX3, RNASEH2A, DACH2, RNF112,
DES, CILK1, TMC6, ARHGDIB, RARS1, CDK9, ATP2C1, AREG, CYP1A1, C1R, DPP4, DKK2, HSD3B2, CD248, CREB1, TOP3A, XPA, HTR1F, GCH1, LTBP1, ESRRB, HSPA8, H1-3, FOSL1, CREBBP,
UBR5, SGK1, DNAJA1, DENR, ABCC4, PCLAF, XPC, GUCY1B1, EPHA3, POU1F1, IL6R, CKAP5, PLD1, MAL, SDC1, OPA3, AIRE, TIMP3, DPP9, IMPDH1, RBP1, KRT17, GPR176, WEE1, TFRC,
MX2, RAB35, CASP4, ZNF695, BNIP3L, CTSD, PNLIP, SDC2, TNFRSF10A, PAEP, AFP, PTGDR2, SMUG1, PRPS1L1, ETS2, XRCC1, GMDS, ABCF2, SMPD1, TFDP3, EVPL, MRTFA, ATP11B, MDK, F3,
SLC38A9, IGFBP6, SDHAF2, GPR150, GSTK1, AIFM2, RGS6, GP2, NCEH1, MAEL, MVP, RAPGEF1, CASP10, SLC2A9, FMNL1, SYNE1, HGF, LAMTOR5, PLXDC1, CD34, FLNC, LASP1, AEN, GADD45B, BCL2L2,
WAS, SLC25A37, CAPN7, EMP2, MIR98, SLC10A3, PANX3, HES1, NR5A2, SARS1, LDLR, JUND, CBL, FBXO17, CD55, CHIA, DICER1, KIF2A, SLC7A11, ADA2, HAS1, VMP1, ENGASE, MAGEA6, ADGRE5,
GBP2, HOXB13, CIB1, PLK1, NR0B1, EXOSC8, IRF2, LONP1, PLK2, HIPK3, MANEA, MESD, ZFYVE9, CASP7, TIAM1, QNG1, RNF8, PRTFDC1, RPS2, RPS6, ETFA, GAGE12F, BCL2L10, TRGV11, BRD7,
DEPTOR, BBC3, EPX, FBXW7, IL4R, CYP19A1, DCC, KLK7, ICAM1, CX3CL1, HAND1, RAB11B, FGF7, SMC1A, HGFAC, LMBR1, CASP6, KDM1A, MIB2, KLF4, IGFBP5, HSP90AB1, USP1, NR1D2, ASH2L,
PSMB9, SLC25A1, SETD1A, PCDH9, AGK, SUZ12, AGPS, EIF4EBP1, MMUT, S1PR3, SLC7A7, CIAPIN1, NCOA6, ANXA2, ENTPD1, PTPN9, PRKCE, CRABP2, SHH, COQ8B, CNTN4, ERCC6, SETD7, PECR, ZBTB10,
YBX2, STN1, MYEF2, ARMCX1, SERPINF2, ACD, SLC27A2, IL2RA, CTRB2, BMP2, DAAM1, PREP, PRSS58, CCNI, UNC93A, LRP6, SH3GL1, GNB1L, CD84, ARX, CTRB1, TRGV7, CDSN, TRGV8, WDR5,
PRCD, TFAP2B, RPA2, EIF5A2, TMPRSS15, SMARCA4, CA6, DEFB129, GGT6, ATG3, NUF2, GALNT3, GGTLC1, CD151, RAB43, PDCL2, SLC6A15, SAA1, TGIF2LY, MN1, GPC3, GGT5, ACRBP, TCP10L2, GGT7,
PIK3C2B, FBN2, RGPD3, TGIF2, ACVR1B, UQCRFS1, GABARAPL1, ENTPD8, TLR9, HDX, SLC38A4, BARX1, TNKS, MAPRE2, NR2F1, PRR15, PLK3, FERMT2, DOK1, EIF2B5, PLAA, HNF1A, PTGDS, TRGV2, AP2B1,
FDX1, RASAL2, AURKB, PF4, BORA, CYGB, IGFBP1, FZD8, KDM6A, SDC4, KIT, FGG, GLA, AMPD3, MKNK1, BCL11A, ETV3, SEMA6A, TCP10L3, EPB41L1, AKAP3, UMOD, WT1-AS, PADI2, PDGFRA,
AMY2A, SFN, CA3, MESP1, SLC39A8, GDI2, KPNA2, SLC22A2, EMSY, SERPINC1, NCOA3, FGB, JAG2, AHCYL1, ZDHHC2, BCL2L12, RGCC, HTR4, MAPK11, OVCA2, AZU1, TAFAZZIN, GCNT2, MACC1, ZNF253,
CTBP1, AKNA, FAU, EFNA4, ALOX12, B4GALT6, CENPF, TTR, MIR100, FAP, GLG1, CRIM1, TPRG1L, MDC1, MPG, H4C3, H4C2, H4C1, H4C6, H4C5, H4C4, H4C12, H4C11, H4C9, H4C8,
H4C15, H4C14, CYP1B1, H4C13, HOXD10, H4C16, FZD7, IRS1, LTA, RANBP2, ZXDA, CTNNBIP1, COL21A1, FUT1, INHA, KRT19, GZMB, SMOX, CALM3, CALM2, CDKN3, C5, CALM1, CTCF, ERF,
PKN1, PNMA1, XCR1, CAPN1, LGALS7B, CD163, AGTR2, SERPINB6, IGFBP3, PSMB2, RYK, NR2C2, CSN1S1, VEGFC, ZNF43, DPP7, ALDOC, DGUOK, SPPL2C, TSKU, CDCA7, PTPN3, UPK2, DPEP1, BCKDHB,
PSD3, RING1, MIR10B, SLC35A2, EGLN3, ALDOB, THBD, ACTB, MAST4, TES, MARK3, COX8A, TFCP2, HYAL1, FGFR2, MANF, LPO, RNASEL, PPP1R15A, PLPP3, TGIF2LX, ABCB4, ATR, SCGB3A1, HEATR6,
FBN1, ITGA1, MRAP, CCNE1, ACTG1, HBZ, ROBO4, UBQLN3, P4HTM, ABL1, TNXB, CD3E, CNTN6, GFAP, RAD17, PDGFRL, FGFR1, TMEM259, CELSR3, WNT2B, TOP2B, SIGLEC9, RGS19, LATS1, ARAF,
HAND2, HHAT, KRT23, NR3C1, CCNG1, CYP26B1, RPS4X, PROK1, RRAS2, ABO, ABCB6, ABCA3, IGF2R, PLAAT4, MED1, KRT72, SGTA, NR2F2, MAZ, HLA-DRB1, PLAGL1, AKAP1, EMD, BUB1, TF,
CBX3, STAT5A, ERCC4, ALDOA, C19orf48P, KCNMA1, ABHD14A, HOXA13, ST6GALNAC1, PIWIL2, GET3, PIK3CG, HOXA5, PIK3C2G, OVGP1, PCDH11Y, MSL2, HOXB1, SFRP1, SOX11, MKI67, WNT3A, PMS2, TXN, SNCG,
CASP5, RPS13, F11R, PDPN, TFAP2C, TNFRSF6B, PCDH11X, SAA4, MYO18B, IL18BP, NDN, CD83, OPRK1, IRF1, SIGLEC7, LIN28B, LRBA, F8, CYTL1, LCN2, SCGB2A1, TNC, MLPH, KRT8, DHFR,
CMTM5, RPS6KA1, IRAK4, TFAP4, POLR2E, COMT, NCOA2, CSF1R, FLNB, TNFAIP8, CROT, SLC1A5, ELMO1, EED, CCL20, TRAF1, KRT4, ABCC9, PVALB, MAP2K1, IQGAP1, GALP, C19orf33, FGFR3, PDCL,
NAGA, ANGPT4, FPGS, PTPRD, POU5F1B, CUL5, KRT33A, TRADD, IFNA2, BAD, ATAD2, FTL, GABARAP, SLC6A1, E2F8, RRM2, CACNA1G, CLDN6, NSG2, FGF16, SERPINB8, PIK3R2, ASPH, PROC, FTH1,
LPA, CCBE1, HMCN1, ATP2B1, TRAF5, WDR62, TXNDC9, RPS6KA2, STAG3, HSPD1, EPB41L3, RBP2, KLK2, DSG2, MAPKAP1, RRM1, SMARCE1, PPM1D, DPP10, SIK1, CLEC3B, OR1J2, CLDN16, SHROOM2, PDGFRB,
PRMT5, BCCIP, AKR1B1, NOP53, EN1, POLM, MIR203A, RDX, SLC7A3, HK2, HOXB5, A1BG, ANXA1, CA9, GSR, SOD2, FXN, PLCG1, SPRY1, SLC22A1, RARG, CDC42SE2, C1QBP, SERTAD1, PAOX,
HNF4A, IRF9, TYK2, CALCOCO2, ELF4, NAP1L1, HES6, OAS1, IDO1, CASD1, FYN, KRT14, COL15A1, CD177
